# PMC5728719-elife-28415-fig2-data1.xlsx-11 Front V 13 Front DE Dn txt-Name

Organism: Homo sapiens
Source: Enrichr library Rummagene signatures
Set type: gene sets mined from supplementary tables of open-access papers
Resource: https://rummagene.com/

Labelled down (295):
SKAP1, FIBIN, CTNNA3, BEST3, SLC12A1, EBF1, QRFPR, GPR88, TAGAP, ANXA13, ZNF536, KAZALD1, MYOD1, GUCY2C, TWIST1, ABCA12, TNNI1, CHRNA6, RPS6KA2, OTX2, ENTREP1, ARHGEF33, PROZ, PRICKLE1, HNF4G,
FLI1, RNF19B, ENDOD1, NCF2, PCP4, NRN1, ROBO3, ADAMTS13, TEKT5, TEK, MYH13, NT5C1A, TGM4, RGS3, CLMP, CPED1, PRRX2, KCNH2, PIK3R5, ABHD3, CHRDL1, ABCA13, KLHL6, IGFBP7, COL4A4,
RAPSN, CD34, DAB2, HEG1, CTBS, LRRC56, FXYD6P3, AGTR2, SLC46A3, MYOCD, OPRD1, TAGLN, GPR156, ISM1, VSIG4, SPINK5, GZMA, OSR1, SCML4, TOPAZ1, ACVRL1, IGFBP2, CRYGS, NRG2, MMP11,
DES, FOXO1, CAVIN1, OPN3, GPX3, DIPK2B, PLVAP, LAD1, ERC2, GPR83, IGSF10, CFAP184, ESR2, BAMBI, SYNPO2, SDC4, SCN2A, CBX7, CRB1, NMNAT3, ALDH1A2, WNT2B, SMAD6, XIRP1, HOGA1,
MYF6, TFPI2, IL17B, RBM20, IFI27, TNS4, CNNM1, VSIR, LHX9, BRD2, PITX1, ACTG2, RHOC, SLC9A7, KCTD14, MYCT1, ZBTB7C, LRTM1, MSC, NGFR, PRRX1, SLITRK6, MGAT4C, ATP2B2, SLC6A7,
DSCAML1, RBP2, AREG, LCAT, VCAM1, CDH5, LY86, RERG, KCNK15, ZP3, FXYD6, FAM20A, TMPRSS11D, MYL1, CSRP2, LNP1, CBFA2T3, SPHKAP, MYLK2, USH1G, SATB2, CALD1, KCTD16, ZNF385B, FSCN2,
FOXN4, SRMS, HCN4, BAALC, COLEC11, ELN, AQP8, POPDC2, INSYN1, MECOM, TSPEAR, CYGB, GATA2, F2RL2, LHX6, PAOX, IL2RG, KCNJ2, HSPB1, KCNE3, TCF21, AQP1, ESAM, PRR16, ENPP6,
OLFML2B, CCN4, APOLD1, PCARE, RAC2, KLHL30, SNTG2, CHRM4, DLX1, OSMR, SUSD5, RASGRP3, SLC38A6, IL17RE, STEAP4, DLL4, LAMTOR1, GASK1B, MAP3K7CL, CPEB2, CRP, WNT5B, PRDM6, NPAS2, SCG2,
RAMP2, HAND1, TNNI2, PKP2, SMYD1, EBF2, MMP9, TRIM55, HLX, AOC1, SLC7A14, DLX3, LMOD1, COL12A1, ATF3, BEST1, MYT1, AR, EBF3, MUSTN1, ANTXR1, RUNX1T1, ADAMTS2, AIRE, TMEM81,
TOX2, FES, STMN4, VNN1, SNAI1, TNFRSF8, PDC, PMEPA1, RBPMS2, ARHGAP25, CD109, GAD2, IYD, SMPX, MMRN2, POU4F3, TMEM45A, SOX18, HHEX, AIF1L, COL25A1, KCTD12, NPY5R, ADIPOQ, GGT7,
TBXA2R, LMO7, TRIM27, FRMPD1, STAB2, SPINK7, PDIA2, EZR, SLC7A10, RXFP1, SLC17A8, COMP, TRPV3, PLAAT1, MB, PLEKHH1, ASIC4, DLL1, CRACR2A, DOK2, GGT5, DLX6, PJVK, ADCY2, MYF5,
SNTA1, GATA4, TNFRSF4, PMP22, ACTA1, TACSTD2, KLHL4, SSPN, COL19A1, IFI27L2, HK3, MAB21L2, TECPR1, C1QTNF6, FOXL2, PPP1R17, CA2, ATP12A, LUZP2, IFI27L1

Study: PMC5728719
